Set: UHRF1 (UHRF2)
Organism: Homo sapiens
Source: Harmonizome dataset NURSA Protein Complexes
Set type: protein complex
Association: protein-protein complex associations by identification of protein in complex recovered using IP-MS
Measurement: protein complex by immuno-precipitation followed by mass spectrometry

Genes (177):
ABCA8, ACTG1, ACTG2, AHNAK, AHSA1, ALDH4A1, ANLN, ANXA2, ARHGAP1, ATXN10, B3GLCT, BAG6, CAND1, CASKIN2, CCT2, CCT4, CCT5, CCT6A, CCT7, CCT8, CDC42BPB, CDK13, CKAP5, CLASP2, CNOT1,
CNOT11, CNOT9, COPB1, CSE1L, CTNNA1, CTNNAL1, CTNND1, CUL4B, DCD, DCTN1, DDX39A, DDX3X, DIAPH1, DIAPH3, DNM1L, DNM2, DSP, DST, DYNC1H1, EEF1A1, EEF1A2, EIF2S1, EIF3F, EIF4A1, EIF4A2,
EIF4A3, EIF4G1, ESRP2, ETNK2, EXOC4, FASN, FHL3, FLG2, FLYWCH2, GATAD2B, GCN1, GMPS, GPS2, GTF2I, GTF2IRD2B, HCFC1, HDAC2, HDLBP, HEATR5A, HELLS, HK1, HNRNPK, HR, HRNR, HSP90AA1,
HSP90AB1, HSPA1B, HSPA2, HSPA5, HSPA6, HSPA8, HSPB1, HSPBP1, HSPD1, HUWE1, IQGAP1, IWS1, KIF11, KIF23, KIF2C, KIFC1, KNSTRN, KPNA1, KPNB1, LMNA, LMO7, LRRC40, LTF, MAD1L1, MAGED2,
MATR3, MTA2, MYH11, MYH9, NAT10, NDRG1, NELFB, NIBAN2, NUDC, NUMA1, NUP93, ORC6, OXSR1, PARP1, PCBP1, PCBP2, PCBP3, PDCD6IP, PDXDC1, PHGDH, PLIN3, PPP1CB, PPP1R1C, PSMD14, PSMD5,
PSME3, PTBP1, PUF60, RACGAP1, RAD50, RBMXL1, RFC2, RFC3, RFC4, RPA2, RPLP0, RUVBL1, RUVBL2, SEPTIN2, SEPTIN8, SEPTIN9, SFR1, SLX9, SMARCAD1, SMC3, SND1, SNX8, SPAG5, STAT3, TLN1,
TRIM28, TRIP13, TTF2, TUBA1C, TUBA3E, TUBA4A, TUBB, TUBB2A, TUBB4B, TUBB6, TUBB7P, UBA52, UHRF1, USO1, VIM, VPS4B, VPS52, WAPL, XRCC6, YRDC, YWHAB, YWHAE, YWHAG, YWHAQ, YWHAZ,
ZC3HAV1L, ZNF551
